Set: Enolase deficiency type 3
Species: Homo sapiens
Database: Enrichr library Rare Diseases AutoRIF Gene Lists
Set type: genes associated with a disease
Resource: https://amp.pharm.mssm.edu/geneshot/

Genes (59):
CD14, IL10, PRKN, NOS2, APOE, P2RX7, APP, FGF2, C3, CA3, DAG1, AIF1, TLR4, RET, VAMP2, DMD, GFRA1, CASP8, GFAP, NAV1, FOS, PTK2, GDNF, NOS1, ROCK1,
MIP, ENO1, CHL1, BAX, TBR1, TTPA, PCNA, TLR9, CA1, CCL2, BCL2L11, SRC, TLR3, COL6A1, BDNF, FASN, HAS3, NES, FGFR1, ENO2, HAS1, ANG, ETV1, RAG1, CASP3,
G6PD, NOS3, SLC12A6, IL6, HAS2, IDH1, C6, TNF, FYN
